# positive regulation of glial cell migration

Organism: Homo sapiens
Source: Harmonizome dataset GO Biological Process Annotations 2023
Set type: biological process
Association: gene-biological process associations from curated gene annotations
Measurement: association by literature curation

Genes (8):
- CCL3 (C-C motif chemokine ligand 3)
- P2RX4 (purinergic receptor P2X 4)
- CRKL (CRK like proto-oncogene, adaptor protein)
- TREM2 (triggering receptor expressed on myeloid cells 2)
- CX3CL1 (C-X3-C motif chemokine ligand 1)
- P2RY12 (purinergic receptor P2Y12)
- CCR2 (C-C motif chemokine receptor 2)
- CSF1 (colony stimulating factor 1)

Link: http://amigo.geneontology.org/amigo/term/GO_1903977
